# muscular atrophy

Organism: Mus musculus (genes given as human orthologs)
Source: Harmonizome dataset MPO Gene-Phenotype Associations
Set type: phenotype
Association: gene-phenotype associations from phenotyping studies of knockout mice
Measurement: association by various assays depending on phenotype

Genes (69):
CYP11A1, CLP1, NTF3, TTPA, HEXB, PSAP, TP53, NOTCH3, DMD, ITGA7, SCN8A, RRM2B, GAA, SGCB, ZDHHC13, EPG5, CHAT, HTRA2, BUB1B, PLA2G6, VPS54, AGRN, LTN1, MYH4, LDB3,
ARHGAP1, BARX2, GAN, MTM1, TTN, CTH, LAMC1, CD86, MTMR14, TBCE, USP14, SCYL1, TCAP, ACTA1, WASF1, DNM2, AFG3L2, VEGFA, TRIM63, LMNA, CCN3, HOXB2, SCN4A, DST, HOXC10,
CASQ1, HNF1A, ALS2, SLC6A6, PARL, H6PD, DOCK3, NDRG1, KY, SELENON, CHRNE, FBXO32, GARS1, DES, IGHMBP2, SLC18A3, AR, EWSR1, RET

Link: http://www.informatics.jax.org/searches/Phat.cgi?id=MP:0002269
